Organism: Mus musculus
Source: Enrichr library MGI Mammalian Phenotype 2017
Set type: genes associated with a phenotype

Genes (14):
- a (nonagouti)
- Gdf15 (growth differentiation factor 15)
- Ghr (growth hormone receptor)
- Gpr12 (G-protein coupled receptor 12)
- Il1r1 (interleukin 1 receptor, type I)
- Kdm3a (lysine (K)-specific demethylase 3A)
- Nos3 (nitric oxide synthase 3, endothelial cell)
- Npy1r (neuropeptide Y receptor Y1)
- Npy5r (neuropeptide Y receptor Y5)
- Npy6r (neuropeptide Y receptor Y6)
- Pomc (pro-opiomelanocortin-alpha)
- Pon3 (paraoxonase 3)
- Slc30a5 (solute carrier family 30 (zinc transporter), member 5)
- Wrn (Werner syndrome RecQ like helicase)

Set: MP:0009304 increased retroperitoneal fat pad weight
